Organism: Mus musculus
Source: UniBind robust binding sites (part 2 of 4)
Method: ChIP-seq peaks with a well-placed motif match, within 1000 bases of a transcription start site; from most of the collection's experiments

Genes with a site, most supported first, continued:
ENSMUSG00000073415, Vars1, Bag6, Prrc2a, Gm17705, H2-Q4, ENSMUSG00000079505, H2-Q7, Ppp1r11, Dnph1, Gnmt, Taf8, Gm20517, Bysl, Med20, Zfp119b, Plin4, Tnfaip8l1, Micos13, Fer, A930002H24Rik, Washc1, Ndc80, Mettl4-ps1, Wdr43,
ENSMUSG00000117637, Srsf7, Ttc39d, Arhgef33, Gm10190, ENSMUSG00000117375, Thada, Lrpprc, Zfp438, ENSMUSG00000063087, Rab18, Colec12, Gprasp3, Ttc39c, Mir6360, Slc39a6, Elp2, Iws1, Map3k2, Reep5, Matr3, Cystm1, Ankhd1, Tmco6, Rnf14,
Gm23205, Fem1c, Rbm22, Tcof1, Hmgxb3, Csnk1a1, Adrb2, Gm9949, Tubb6, Ptpn2, Cep192, 4930549G23Rik, Mbd2, Mbd1, ENSMUSG00000117767, Lipg, Ctif, Ier3ip1, ENSMUSG00000117732, Epg5, Naa12, Txnl4a, Atp9b, ENSMUSG00000097233, Rbm4b,
Rbm14, Gm21992, Map3k11, Pcnx3, Gm50315, ENSMUSG00000098462, Pola2, Ppp2r5b, Stip1, Atl3, Slc3a2, Gm25855, ENSMUSG00000108414, Tmem179b, Polr2g, Tut1, ENSMUSG00000086213, Zfp91, Lpxn, Gm44505, Tle4, Zng1, Mir101b, Sgms1, Sgms1os1,
Rbp4, Aldh18a1, Gm27042, Pik3ap1, Frat2, Pgam1, Zdhhc16, Exosc1, Hoga1, Pi4k2a, Zfyve27, Dnmbp, ENSMUSG00000117848, Fbxw4, Pitx3, Gbf1, Arl3, Sfxn2, Nt5c2, Pdcd11, Atp5mk, Stn1, ENSMUSG00000118369, Shoc2, Bbip1,
Habp2, Gfra1, Zfp950, Dclre1c, ENSMUSG00000086430, Pfkfb3, 4921504E06Rik, Nelfb, Anapc2, Ssna1, Paxx, Edf1, Tmem141, Qsox2, Surf6, Gtf3c5, Setx, Med27, Coq4, Trub2, Urm1, Endog, Miga2, Nup214, Slc25a25,
Ttc16, Ptrh1, Ttll11, Pdcl, Zbtb6, Zbtb26, Nr6a1, Orc4, Mbd5, Mmadhc, Gm13483, Gca, Nostrin, Pdk1, Ola1, Hoxd9, Gm28793, ENSMUSG00000082494, Fam171b, Zdhhc5, Celf1, Arfgap2, Slc35c1, Cd82, Hipk3,
ENSMUSG00000096764, Emc7, Arhgap11a, Dph6, Gm13972, Bmf, Ino80, Mga, Ehd4, Zfp106, Spg11, Spata5l1, Fahd2a, Zfp661, Ddrgk1, Prnp, Prn, Gpcpd1, Tmx4, Kif16b, Snx5, Mgme1, Gzf1, Srxn1, Trp53inp2,
Gss, ENSMUSG00000085010, Mmp24os1, Ergic3, 6430550D23Rik, Cnbd2, Scand1, Dsn1, Ctnnbl1, Top1, Sgk2, Serinc3, 0610039K10Rik, Sys1, Gm14302, Gm20458, Ube2c, ENSMUSG00000086453, Zfp335, Zfp335os, Zmynd8, Cse1l, Snai1, Gm14321, Adnp,
Mocs3, Dpm1, ENSMUSG00000093752, Rtf2, LOC118568483, Gnas, Arfgap1, Dnajc5, Prpf6, Polr3k, Hltf, Nceh1, Rpl22l1, ENSMUSG00000103827, Dcun1d1, Afg2a, Nudt6, Plk4, Naa15, Cog6, Ppm1l, Nmd3, Gm37256, Ppid, Etfdh,
4930579G24Rik, Hdgf, Msto1, Efna1, Il6ra, Gm42809, Atp8b2, Jtb, Arnt, Golph3l, Gm42671, Rprd2, Ca14, H2ac21, Gm15444, ENSMUSG00000106431, Txnip, Gphr, Gja5, Chd1l, Gdap2, Wdr3, Csde1, Rsbn1, Slc16a1,
Dennd2d, 2010016I18Rik, Dram2, Cept1, Psma5, ENSMUSG00000085102, Sars1, Sass6, Trmt13, Slc35a3, Alg14, Arhgap29, Fabp2, Gm25501, Alpk1, Gar1, Stpg2, Pdlim5, Ccn1, ENSMUSG00000097183, Ddah1, Fubp1, 1810013D15Rik, Cth, Sdcbp,
Otud6b, Gm11844, Mdn1, Ndufb6, Nol6, Ubap2, Dctn3, Gne, Tbc1d2, Zfp189, Mrpl50, Abca1, Dnajc25, ENSMUSG00000092345, Zfp37, Alad, Mir455, Ttc39b, Plin2, Rps6, Plaa, Hook1, 9530080O11Rik, Cyp2j6, Jak1,
0610043K17Rik, Sgip1, Scp2, Gpx7, Ttc39a, Ttc39aos1, Stil, Ipp, Prdx1, Urod, Hectd3, Eri3, Ctps1, Nfyc, Rlf, Ppt1, ENSMUSG00000086153, Zc3h12a, Ago3, 5730409E04Rik, Ptp4a2, Pef1, Mecr, Snora16a, Snhg12,
ENSMUSG00000105911, Gpatch3, Cep85, Rsrp1, Clic4, Rcan3, Zfp46, Luzp1, Cdc42, ENSMUSG00000101493, Alpl, Rcc2, Crocc, ENSMUSG00000048406, Pramel12, Mfn2, Fbxo44, Fbxo2, Ubiad1, Slc25a33, Lrrc47, Pex10, Ssu72, Gm16008, AW011738,
Pex1, Rbm48, ENSMUSG00000114430, Tmem243, Fam185a, Ccdc146, Napepld, ENSMUSG00000106269, 5031425E22Rik, ENSMUSG00000086769, Abcb8, ENSMUSG00000054116, Kmt2c, 1700096K18Rik, Dnajb6, ENSMUSG00000053121, Ost4, Uvssa, Fam193a, Gm22847, Slc75a1, Htt, Tbc1d14, Zbtb49, Lyar,
Tmem33, Gm40314, Commd8, Ociad1, Snora26, Dancr, Gm43416, Srd5a3, Ppat, Paics, Hopx, ENSMUSG00000087541, Cenpc1, Mob1b, Cxcl1, Cdkl2, Ccng2, Gm42604, ENSMUSG00000089809, Lin54, Dr1, Pigg, Gm43081, Pitpnb, ENSMUSG00000099219,
Gm27680, Tpst2, Tfip11, Sgsm1, Mmab, Mvk, 2210016L21Rik, Rnf10, Sirt4, ENSMUSG00000096243, Naa25, Tmem116, Erp29, Aldh2, Gm42879, Diablo, Sbno1, ENSMUSG00000099144, Aacs, ENSMUSG00000086916, Vkorc1l1, Gusb, Rcc1l, B230377A18Rik, Bud23,
Dnajc30, Por, Tmem120a, Prkrip1, Serpine1, Pop7, 9130604C24Rik, Sun1, Gpr146, Eif3b, Chst12, Radil, Zfp316, BC030343, Bhlha15, Baiap2l1, Dmrt1i, Pdap1, Bud31, Lnx2, Polr1d, Hmgb1, Hsph1, Stard13, Rpa3,
Umad1, Gm45062, St7, ENSMUSG00000098525, ENSMUSG00000098567, ENSMUSG00000098874, Tspan12, Gm30270, Ndufa5, Asb15, Akr1b1, Gm13860, ENSMUSG00000060411, Zc3hav1, Luc7l2, Braf, Zyx, Rny1, Skap2, Gm44077, Hibadh, Tax1bp1, Gm43966, Kbtbd2, ENSMUSG00000108080,
Ppm1k, Krcc1, Mir8112, Rmnd5a, Kdm3a, Atoh8, Usp39, Rnf181, Mat2a, Particl, Tgoln1, Pole4, Smyd5, Nat8f2, Gfpt1, Isy1, Rpn1, Mcm2, Tpra1, Zxdc, Nup210, Rbsn, ENSMUSG00000045095, Mtmr14, Tsen2,
Gm5112, Necap1, Zfp384, Cdkn1b, Pik3c2g, Recql, Golt1b, Gm44086, Ergic2, 4732416N19Rik, Dennd5b, Amn1, Cnot3, ENSMUSG00000085039, Tsen34, Mboat7, U2af2, Gm45133, Rps5, Chmp2a, Dact3, 9330104G04Rik, Ccdc61, Qpctl, Snrpd2,
Polr1g, Apoe, Nectin2, Rpl7a-ps8, Rabac1, Dedd2, Gsk3a, Cic, Ceacam1, Bckdha, Exosc5, Sptbn4, Blvrb, Sertad3, Sertad1, Akt2, Psmc4, Supt5, Plekhg2, Gmfg, Hnrnpl, Haus5, Gm21982, Ankrd27, Zfp619,
Gm33989, 2610021A01Rik, Zfp141, Emc10, Garin5a, Pold1, Vrk3, Zfp473, Gm15545, Prmt1, Fcgrt, Rps11, Snrnp70, Bcat2, ENSMUSG00000109632, Sphk2, Rpl18, Tmem143, Syngr4, Odad1, Nomo1, Tmem86a, Gm45474, E2f8, Gm2788,
Nipa2, ENSMUSG00000087178, Klf13, Mphosph10, Mcee, Chsy1, Mctp2, Chaserr, Polg, ENSMUSG00000108599, Idh2, Ngrn, Gm15880, Stard5, Gm16638, Gm22177, Picalm, 2310010J17Rik, Ankrd42, Gm37008, Pcf11, Clns1a, Rsf1os2, Xrra1, Spcs2,
Pgm2l1, Gm34821, P2ry2, ENSMUSG00000110239, Gm45548, Clpb, Rnf121, Xntrpc, Xndc1, Hpx, Eif3f, Tmem41b, Zfp143, ENSMUSG00000073867, Swap70, Zbed5-ps, Psma1, Smg1, 4930583K01Rik, Vps35l, ENSMUSG00000108979, Acsm5, Thumpd1, Eef2k, Sh2b1,
Cln3, Cd2bp2, Mylpf, Tbc1d10b, Hsd3b7, Gm45204, Tial1, Gm32816, Plekha1, ENSMUSG00000086108, Lhpp, Fam53b, Dhx32, Fank1, Glrx3, Ppp2r2d, Mapk1ip1, Ifitm2, Gm45717, Rassf7, Mir210, Slc25a22, Tssc4, Nap1l4, Tnfrsf23,
Dhcr7, Timm44, Gm7461, Gm6410, Gm45044, Cars2, Lamp1, Cln8, Mcph1, Atp7b, Alg11, Ckap2, Smim19, Slc20a2, Tcim, Letm2, ENSMUSG00000043794, Tti2, Snord13, ENSMUSG00000097106, Lonrf1, Dlc1, Asah1, Sorbs2, Gm30931,
Gm45253, Cenpu, Fbxo8, Cep44, Sap30, Nat2, Slc25a42, Crtc1, Jund, ENSMUSG00000080058, Pik3r2, ENSMUSG00000100691, Ccdc124, Cherp, Med26, Tmem38a, Smim7, Slc10a7, Dnajb1, Gm26887, Mri1, Gadd45gip1, Junb, Dhps, Vps35,
Orc6, Cnep1r1, Katnb1, Cfap20, Psmd7, Txnl4b, Dhx38, Wdr59, Zfp1, Gcsh, Sdr42e1, Irf8, Cdt1, Aprt, Ankrd11, 2810013P06Rik, Agt, Map3k21, Itgb1, Yap1, Med17, Bkgd, Taf1d, Chordc1, Zfp266,
Pin1, Eif3g, Tyk2, Matcap2, Tmem218, Msantd2, Tbcel, Cenatac, Mpzl3, Gm48840, Cep164, Gm5617, Rbm7, Dixdc1, Man2c1, Man2c1os, Cox5a, Scamp2, Bbs4, Tle3, ENSMUSG00000074256, Rplp1, Rab11a, Hacd3, Spg21,
Rab8b, 4930509E16Rik, Nedd4, Rsl24d1, Gm23609, ENSMUSG00000111335, Gsta4, Mto1, Gm17324, Cox7a2, Syncrip, 9430037G07Rik, Nck1, Msl2, Amotl2, Cdv3, Tmem108, Nprl2, Cyb561d2, Ndufaf3, ENSMUSG00000092915, ENSMUSG00000103103, Mir191, Dalrd3, Shisa5,
ENSMUSG00000025646, Scap, Ptpn23, Tmie, Gm10030, Rtp3, Lrrfip2, Plcd1, Xylb, Rpsa, Rpl14, Sec22c, Tcaim, Tfe3, Pim2, Usp9x, Elk1, Uxt, A230072C01Rik, Utp14a, Slc25a14, Ints6l, Rpl10, Igbp1, Pgk1,
Armcx3, Tsc22d3, Tsr2, Phf8, Tspyl2, Ap1s2, Ddx3y, Adhfe1, ENSMUSG00000079671, Vcpip1, Gm39590, Mcm3, Prim2, 1700001G17Rik, Imp4, Vma22, Hs6st1, Uggt1, ENSMUSG00000102762, Cox5b, Inpp4a, ENSMUSG00000102231, Cnot11, Gm16894, Tex30,
Ercc5, Wdr75, Stat1, Nemp2, Hibch, Osgepl1, Mob4, Mars2, Aox1, Fam117b, Eef1b2, Ndufs1, Gm26457, ENSMUSG00000098850, ENSMUSG00000105060, Fastkd2, Mdh1b, Creb1, Cps1, ENSMUSG00000093956, Xrcc5, Arpc2, Tmbim1, Gm37931, Ctdsp1,
Gmppa, Atg16l1, Usp40, Rab17, Gm28086, Farp2, Stk25, Gm28536, Ing5, D2hgdh, Fam174a, Rnu4atac, ENSMUSG00000107722, Tmem37, Dbi, 3110009E18Rik, Steap3, Insig2, Gm37174, Nckap5, Ccnt2, 2900009J06Rik, Gm28856, Gm37084, Slc41a1,
Rab29, Elk4, Cdk18, Gm29629, Adora1, Adipor1, Ppp1r12b, Arl8a, Elf3, Timm17a, Tmem9, Gm4258, Swt1, Trmt1l, Smg7, Gm28286, Qsox1, Gm38038, Cep350, ENSMUSG00000102833, 4930523C07Rik, ENSMUSG00000104111, Mrps14, Serpinc1, Cenpl,
Dars2, 2810442N19Rik, Gm16548, Nme7, Blzf1, Atp1b1, Pou2f1, Gm26665, Pogk, Tmco1, Nuf2, Gm10522, Cfap126, B4galt3, Dedd, ENSMUSG00000088813, Desi2, Drc8, Acbd3, Gm37542, Gm37986, Dusp10, 1700056E22Rik, Iars2, Gm37785,
Lyplal1, Rrp15, ENSMUSG00000097784, Flvcr1, ENSMUSG00000097845, Ppp2r5a, Gm10516, Gm37055, Gm38118, A330023F24Rik, Gm37027, ENSMUSG00000099208, Esr1, Pcmt1, Gm18942, Ahi1, Tbpl1, LOC139637970, Arhgap18, Cenpw, Calhm6, Tspyl1, Rpf2, Smpd2, Ppil6,
ENSMUSG00000090708, Ccdc162, Cep57l1, Sesn1, Foxo3, Qrsl1, Rtn4ip1, Nus1, Mcm9, Fam184a, Serinc1, Gcc2, Lims1, Dnajb12, Ddit4, ENSMUSG00000112710, Ddx21, Gm47257, ENSMUSG00000088674, Herc4, ENSMUSG00000045391, Ado, 4930543I11Rik, Gm7594, Cisd1,
Gm48148, Cabin1, Pcnt, Lss, Pfkl, Trappc10, Agpat3, Plpp2, Rnf126, Med16, ENSMUSG00000095023, Wdr18, Ndufs7, Gamt, Dazap1, Pcsk4, Reep6, Rexo1, Adat3, Scamp4, Mob3a, Izumo4, Sf3a2, Plekhj1, Fzr1,
Ncln, Gna11, Gm4924, Slc41a2, Nopchap1, Polr3b, ENSMUSG00000097309, ENSMUSG00000054027, Washc3, Nr1h4, Slc17a8, Actr6, Lta4h, Metap2, Tmcc3, Cep83, Cep83os, Cradd, Gm47718, Atp2b1, Krr1, Slc35e3, Nup107, Dyrk2, Llph,
Gm48435, Rxylt1, Gm36041, ENSMUSG00000112237, Usp15, ENSMUSG00000099088, Gm4129, Gm47862, Lrig3, Tspan31, A730063M14Rik, Dctn2, Ddit3, ENSMUSG00000092384, LOC139637967, Lrp1, Stat6, Naca, Gls2, Apof, Nabp2, Pa2g4, Rps26, Suox, Rab5b,
Mmp19, Cd63, Tmt1b, ENSMUSG00000081208, Pes1, Ap1b1, Gm11963, Ccdc117, Ppia, Ccm2, Gm24000, Gm11992, Sun3, Ddc, Fbxo48, Eldr, Pno1, Dnaaf10, C1d, Actr2, Aftph, ENSMUSG00000092626, Zrsr1, Cct4, ENSMUSG00000088010,
Xpo1, Usp34, Prorsd1, ENSMUSG00000085165, Rtn4, Eml6, Sptbn1, Chac2, Mir103-1, Rars1, Thg1l, Maml1, Rufy1, Hnrnpab, Rmnd5b, Trappc2b, Xtbd1, Ppp2ca, ENSMUSG00000093006, Aff4, ENSMUSG00000082271, P4ha2, Lyrm7, G3bp1, Mfap3,
Fam114a2, Larp1, Zfp672, Sh3bp5l, Zfp39, ENSMUSG00000086063, 4930412M03Rik, ENSMUSG00000081578, Zswim7, Ttc19, Pigl, Ncor1, Snord49b, Snord49a, 2410006H16Rik, Zkscan6, Myh4, ENSMUSG00000085348, Stx8, Cfap52, Myh10, Ctc1, Tmem107, Kcnab3, Cyb5d1,
Naa38, Senp3, Tnfsf13os, Tmem102, Plscr3, Kctd11, Acadvl, Gltpd2, Psmb6, Rpain, Nup88, Ggt6, Mybbp1a, Shpk, Mir132, Mir212, Mir22hg, Prpf8, Myo1c, Crk, Vps53, Dbil5, Gemin4, Blmh, Rab34,
Supt6, Sdf2, Spag5, Aldoc, Pigs, Slc46a1, Vtn, Wsb1, Mir193a, Cct6b, Zfp830, Taf15, Dhrs11, 4930502E09Rik, Appbp2, Appbp2os, Ypel2, ENSMUSG00000096205, ENSMUSG00000098943, ENSMUSG00000105025, ENSMUSG00000088184, Supt4a, Akap1, Tob1, Hoxb7,
Arhgap23, Fbxl20, Psmd3, ENSMUSG00000085955, Gm12359, Casc3, Jup, Acly, Cnp, Atp6v0a1, Ezh1, Becn1, Rpl27, Dhx8, Nags, ENSMUSG00000087339, Lsm12, Atxn7l3, Ubtf, Slc25a39, Hexim2, Arf2, Cdc27, Cyb561, Gm9910,
Dcaf7, Polg2, Amz2, Sox9, Mtnap1, Vcf1, Kctd2, Atp5pd, Slc16a5, Gga3, Mrps7, Slc25a19, Grb2, Recql5, Sap30bp, Exoc7, Ubald2, Ube2o, Cyth1, Cbx4, ENSMUSG00000085548, Gm11752, Eif4a3, Mir1932, Endov,
A930037H05Rik, Csnk1d, Narf, Foxk2, Metrnl, Rab10, Dnajc27, Cenpo, Ptrhd1, Apob, ENSMUSG00000112694, Hs1bp3, Rhob, Rock2, Cpsf3, ENSMUSG00000062352, Iah1, Cys1, Adi1, Gm18726, 4933406C10Rik, Snx13, G2e3, Strn3, Heatr5a,
Nubpl, ENSMUSG00000064489, ENSMUSG00000064663, Sptssa, ENSMUSG00000096349, Ppp2r3c, Prorp, Brms1l, Gm22973, Trappc6b, Fkbp3, 9330151L19Rik, Gm49383, Klhdc2, Nemf, Vcpkmt, Atl1, Map4k5, F730035M05Rik, Actr10, L3hypdh, Pcnx4, Dhrs7, Snapc1, Hspa2,
4930426I24Rik, Erh, Slc39a9, Cox16, Zfyve1, Rbm25, Psen1, Acot2, Aldh6a1, Lin52, Acyp1, Zc2hc1c, Gstz1, Pomt2, Slirp, ENSMUSG00000079036, Snw1, Efcab11, Tdp1, Calm1, Lgmn, Ubr7, Gm20604, Gon7, Gm28051,
Ddx24, Serpina6, Serpina1c, Serpina3m, Syne3, Gm47650, Yy1, Gm34220, Slc25a29, Gm3379, Gm34667, Gm19605, Coa8, Bag5, Atp5mj, Inf2, Adss1, Akt1, Cdca4, Brf1, 9230104M06Rik, Sp4, Gdi2, Tasor2, Akr1c14,
ENSMUSG00000113543, Mtr, B3galnt2, Ggps1, Arid4b, Inhba, Pou6f2, Trim27, Zkscan8, H2ac13, H2bc13, H2bc12, H2ac12, ENSMUSG00000104608, ENSMUSG00000113440, ENSMUSG00000104750, H2bc8, H2ac8, ENSMUSG00000104771, H4c4, H2bc3, H4c1, Gmnn, BC005537, Acot13,
Tdp2, Wrnip1, Tubb2a, Rpp40, Gm48746, ENSMUSG00000100932, ENSMUSG00000114828, ENSMUSG00000114525, Bloc1s5, Gm47400, Slc35b3, ENSMUSG00000096932, Gm47348, Tmem14c, Nedd9, Gm26877, Jarid2, Nup153, Zfp169, ENSMUSG00000053181, Iars1, Cks2, Faf2, Grk6, Dok3,
Fancc, Habp4, Uqcrb, Ramacl, Gm28557, Zfp458, Zfp595, Zfp493, Krabd5, 4930525G20Rik, Ndufs6, Zfp72, Cast, Glrx, Arsk, Skic3, Polr3g, Mblac2, Rps23, Msh3, Dhfr, Zfyve16, Mtx3, F2rl1, Polk,
Cert1, Gfm2, Nsa2, Kdg4, Pik3r1, Gm54655, Nln, Sgtb, Ppwd1, Cenpk, Smim15, Il6st, Ccno, ENSMUSG00000093072, Psmd6, Gm47794, Ngly1, Saysd1, Ecd, Fam149b, Chchd1, ENSMUSG00000097577, Zswim8, Kat6b, Samd8,
Lrmda, Polr3a, Rps24, Gm32307, Appl1, Arhgef3, Tasor, Tkt, Pbrm1, Gnl3, Glud1, Shld2, Ghitm, Txndc16, Gpr137c, Ddhd1, Mir5131, Gm15222, Cgrrf1, ENSMUSG00000061510, Mapk1ip1l, ENSMUSG00000114977, Ap5m1, Exoc5, Gm49342,
Pnp, Rnase10, Hnrnpc, Tox4, Rab2b, Mettl3, Homez, Pabpn1, Thtpa, Gm23596, Dhrs4, Parp4, Cpap, Ift88, Eef1akmt1, 1700039M10Rik, Sap18, Mir3077, Ska3, Mrpl57, Mtmr6, Kpna3, Spryd7, Pinx1, Ccdc25,
Ephx2, Bnip3l, Dock5, Bin3, Sorbs3, Gm49417, Itm2b, Esd, Zc3h13, Kbtbd7, Diaph3, Gm41231, Commd6, Rbm26, Ndfip2, Mir18, Mir17, Mbnl2, Farp1, Dock9, Fbxo4, Ttc33, ENSMUSG00000087532, Cplane1, Brix1,
Rad1, Mtmr12, Golph3, Drosha, 6030458C11Rik, Gm48996, ENSMUSG00000115161, Ropn1l, Gm49208, Marchf6, Cmbl, Sema5a, Snhg18, Ankrd46, Pabpc1, Ywhaz, Rrm2b, ENSMUSG00000115249, Ubr5, Gm49312, Rad21, Zhx1, Gm29394, Tmem65, Ndufb9,
Tatdn1, Sqle, Trib1, Myc, Cyrib, Phf20l1, Ptk2, Gm49066, Gfus, Zfp707, ENSMUSG00000116120, Puf60, ENSMUSG00000115946, Oplah, Sharpin, Maf1, Hsf1, Bop1, Zftraf1, Slc33a2, Lrrc14, Recql4, Txn2, Tst, Mpst,
Nol12, Kdelr3, Rbx1, Aco2, Phf5a, Ccdc134, Smdt1, Cyb5r3, Gm49463, 5031439G07Rik, Gm49539, Cdpf1, ENSMUSG00000093394, Hdac10, Ppp6r2, Ncaph2, Lmf2, Sco2, C230037L18Rik, Kif21a, Zcrb1, Pphln1, Ccnt1, ENSMUSG00000091050, Gm34152,
Prkag1, Gm49437, ENSMUSG00000116506, Lmbr1l, Tuba1c, Mcrs1, 1700120C14Rik, Tmt1a, Fignl2, Tns2, Csad, Aaas, Gm36246, Pcbp2, Tarbp2, Gm10830, ENSMUSG00000101356, Zfp597, Naa60, Gm20695, Trap1, Pam16, Nmral1, Gm15835, Hapstr1,
Socs1, Litaf, ENSMUSG00000076258, Rsl1d1, 2610020C07Rik, Mrtfb, Ube2v2, Yars2, Thap7, Gm49785, AA914427, Prodh, Alg3, Eef1akmt4, Eef1ece2, Tra2b, Fetub, Kng1, Rfc4, ENSMUSG00000116733, C730014E05Rik, St6gal1, Il1rap, Ccdc50, Tmem44,
Lsg1, Dlg1, Pak2, Pigx, Cep19, Pcyt1a, Zfp148, 1700007L15Rik, Parp9, Dtx3l, Timmdc1, 4932412D23Rik, Gm49585, Ift57, Bbx, Cep97, Zbtb11, Trmt10c, Chmp2b, D16Ertd472e, Gm32624, Tiam1, Paxbp1, 4931406G06Rik, Ifnar1,
Tmem50b, Dop1b, Hlcs, Brwd1, Get1, A630089N07Rik, ENSMUSG00000023809, Prkn, Pacrg, Map3k4, 4732491K20Rik, Mrpl18, Tcp1, Acat2, Sod2, Tcte2, Afdn, Gm49936, Fam120b, Pdcd2, Chd1, Gm5165, Lnpep, Zfp995, Zfp994,
Zfp946, 6330415G19Rik, Hcfc1r1, Thoc6, Tbc1d24, Pgp, Tsc2, Nthl1, Jpt2, Uqcc4, Unkl, Ube2i, Mcrip2, Luc7l, Dusp1, Kifc5b, Taf11, Gm49801, ENSMUSG00000085846, Srpk1, Stk38, Trp53cor1, Glo1, Gm15318, Pde9a,
Pknox1, ENSMUSG00000093323, Hsf2bp, Rrp1b, Brd4, Akap8l, Zfp414, Rab11b, ENSMUSG00000090952, Kifc1, Daxx, BC051226, H2-K1, Rnf5, 1110038B12Rik, Gm25744, Csnk2b, Gpank1, Atp6v1g2, Nfkbil1, H2-D1, H2-Q10, Cchcr1, Tcf19, Vars2,
Nrm, Atat1, Trim26, Slc25a27, Cyp39a1, Supt3, Gm17080, Mrps18a, Gtpbp2, Polr1c, Yipf3, Abcc10, Cul7, Pex39, Rpl7l1, Tbcc, Ccnd3, Tomm6, Tomm6os, Kat2b, Sult1c2, Zfp959, Hdgfl2, Uhrf1, Ranbp3,
Mllt1, Dreh, Ralbp1, ENSMUSG00000117335, ENSMUSG00000073374, Lclat1, Xdh, Slc30a6, Yipf4, Ttc27, Cebpzos, Galm, Gemin6, Cox7a2l, Gm19696, Zfp36l2, Arhgap12, Kif5b, ENSMUSG00000117519, Mib1, Rbbp8, Gm50069, Cables1, Mir1901, ENSMUSG00000097440,
Riok3, ENSMUSG00000117573, Dsg2, Ttr, Gm16090, Mocos, Ammecr1l, Bin1, Epb41l4aos, Gm23639, Fam13b, Brd8, Kif20a, Cdc25c, ENSMUSG00000097755, Snhg4, Paip2, Gm50163, Slc23a1, Ube2d2a, Pura, Sra1, Slc35a4, Apbb3, Zmat2,
Dele1, 1700086O06Rik, Fgf1, Nr3c1, Ap3s1, Atg12, Dtwd2, Gm16283, Tnfaip8, Snx2, Phax, Aldh7a1, Ndst1, Grpel2, 1500015A07Rik, Fbxo38, Spink10, Nars1, Atp8b1, Nedd4l, ENSMUSG00000118017, Psmg2, Cep76, Seh1l, Gm26910,
Tcf4, Mex3c, Smad7, Gm20544, Zfp407, ENSMUSG00000089744, Gm45871, Cpt1a, Tesmin, Ppp6r3, Chka, Gstp1, Aip, Tmem134, Rps6kb2, Clcf1, ENSMUSG00000117873, Rbm4, Actn3, Zdhhc24, Yif1a, Sf3b2, Gm50203, Eif1ad, Banf1,
Sart1, ENSMUSG00000117959, Mus81, Znrd2, Gm50387, Slc25a45, Dpf2, Gm42067, Mrpl49, Fau, Vps51, Sac3d1, Gm50198, Ppp1r14b, Macrod1, Mark2, Rtn3, Nxf1, Hnrnpul2, Ttc9c, B3gat3, Eml3, Rom1, Incenp, ENSMUSG00000118100,
Gm50324, Fth1, Fads2, Fads1, Vwce, Tmem109, Patl1, Fam111a, Cep78, C130060C02Rik, 2410080I02Rik, Smc5, Pabir1, Smarca2, Rfx3, Jak2, Brd10, A1cf, Papss2, Lipa, Slc16a12, Kif20b, Tnks2, Btaf1, Cpeb3,
Exoc6, Tctn3, Entpd1, Blnk, Mms19, Ubtd1, Avpi1, Marveld1, Cutc, Cox15, Sema4g, Kazald1, Oga, Nfkb2, 4833438C02Rik, Fbxl15, Sufu, Borcs7, Sfr1, Add3, Gpam, Mir6715, Dclre1a, Nhlrc2, Ablim1,
Cdnf, Msantd7, Hspa14, Mcm10, Camk1d, Sec61a2, ENSMUSG00000085818, Dhtkd1, Gm37851, Gm37975, Rbm17, Stam, Stamos, Etl4, Pdss1, ENSMUSG00000069136, Acbd5, Zmynd19, Tmem250, Sec16a, Snora17, Snhg7os, Ttf1, Gle1, Zer1,
Kyat1, Tor1a, Pomt1, ENSMUSG00000086216, Ciz1, Bbln, Fpgs, Garnl3, Rabepk, Psmd5, Rab14, ENSMUSG00000108210, Mir181a-2, Arpc5l, Epc2, ENSMUSG00000085357, Arl6ip6, Prpf40a, Gpd2, ENSMUSG00000054181, Upp2, Ttc21b, Spc25, Bbs5, Sp5,
Dcaf17, Mettl8, Dync1i2, Map3k20, Scrn3, Cirsr, Nfe2l2, E030042O20Rik, Ift70b, Itprid2, Zc3h15, Slc43a1, Kbtbd4, Ndufs3, Psmc3, Gm13778, Ddb2, Pacsin3, Ckap5, Pex16, Eif3m, Bbox1, Eif2ak4, Srp14, Chac1,
Oip5os1, Nusap1, Oip5, Rpap1, Snap23, Haus2, Lrrc57, AV039307, Ttbk2, Mapda, Lcmt2, Trp53bp1, Hypk, Serinc4, B2m, Usp8, Ncaph, Itpripl1, Snrnp200, 1810024B03Rik, Mrps5, Mtln, Anapc1, Zc3h6, Gm10762,
Polr1b, Stk35, Rnf24, Cds2, Shld1, Gm36967, Kif16bos, Kat14, Pet117, Zfp133-ps, Smim26, Dtd1, Xrn2, Napb, Apmap, Pygb, Nanp, Nsfl1c, Csnk2a1, Efcab8, E2f1, Pxmp4, 2310005A03Rik, Dynlrb1, Eif6,
Gm16098, Nfs1, Romo1, Rab5if, Samhd1, Lbp, Zhx3, Ift52, Hnf4a, Pigt, Pcif1, Elmo2, A530013C23Rik, Rae1, Rbm38, Rab22a, Ppp4r1l-ps, Stx16, Ctsz, Psma7, Ss18l1, Osbpl2, Adrm1, Tpd52l2, Zbtb10,
Rbis, Cyp7b1, Mtfr1, Naaladl2, Ect2, 1700125G22Rik, Fndc3b, Eif5a2, 1700112D23Rik, Ndufb5, Mrpl47, ENSMUSG00000085655, Acad9, Ccna2, Bltp1, Ankrd50, Mfsd8, Abhd18, Gm2011, 6430590A07Rik, Jade1, D3Ertd751e, Sclt1, Tm4sf4, Tsc22d2,
Mbnl1, Dhx36, Ift80, Smc4, Bche, Fgg, ENSMUSG00000102595, Gatb, ENSMUSG00000085527, Rps3a1, Gm37933, Cd1d1, Iqgap3, Mef2d, Smg5, Slc25a44, Khdc4, Gm43714, Mtx1, Gm15417, Pygo2, Pmvk, Rab13, Rps27, Crtc2,
Ilf2, S100a13, S100a1, S100a11, Pogz, Psmb4, Lysmd1, Scnm1, Mir8099-1, Ensa, Mcl1, Anp32e, H4c14, ENSMUSG00000094812, Polr3gl, Rbm8a, 6330549D23Rik, Rnf115, Polr3c, Prkab2, ENSMUSG00000088016, ENSMUSG00000084653, St7l, Capza1, Strip1,
ENSMUSG00000078604, Csf1, Gstm1, Gnai3, Gpsm2, Rnpc3, Agl, Gm10652, Cnn3, Gclm, Mettl14, Ank2, Tifa, Ap1ar, Gm43653, Enpep, Cfi, Gimd1, Tet2, Gm42567, Cenpe, Ube2d3, 4930539J05Rik, Manba, Slc39a8,
Lamtor3, Gm43689, Kyat3, Sh3glb1, Znhit6, Bcl10, Ctbs, Spata1, Gng5, Dnase2b, St6galnac3, Ankrd13c, Srsf11, Lrrc40, Gm43362, Asph, ENSMUSG00000092724, ENSMUSG00000085558, Ccne2, Rad54b, Nbn, Wwp1, ENSMUSG00000087049, Casp8ap2, Ube2j1,
4933421O10Rik, Akirin2, Rars2, Orc3, Dnaja1, Mir207, Smu1, Kif24, Nudt2, Sigmar1, Dnajb5, Clta, Grhpr, Zbtb5, Polr1e, Tomm5, Exosc3, Dcaf10, Ccdc180, Ncbp1, Tstd2, Tmem38b, Inip, Snx30, Ptprd,
Snapc3, Mtap, Ift74, Mysm1, ENSMUSG00000086251, Jun, Foxd3, E130102H24Rik, Leprot, Pde4b, C8b, Pars2, Magoh, Czib, Kti12, Rnf11, Atpaf1, Nsun4, ENSMUSG00000028700, Mutyh, Toe1, Ptch2, Dynlt4, Btbd19, Ipo13,
Tie1, Ybx1, Gm37817, Hivep3, Foxo6, Exo5, Zfp69, Zmpste24, Ndufs5, Akirin1, Cdca8, Airim, Dnali1, Snip1, Gm12939, Sfpq, Smim12, Ak2, Zbtb8a, Bsdc1, Ythdf2, Trnau1ap, Med18, Atp5if1, Rpa2,
Ppp1r8, Wdtc1, Pigv, Pafah2, Tmem50a, Syf2, Asap3, Hnrnpr, Otud3, Tmco4, Micos10, Ubr4, ENSMUSG00000094359, Szrd1, Epha2, Tmem82, Prdm2, Miip, Fv1, Gm23303, Exosc10, Tardbp, ENSMUSG00000084807, Errfi1, 1700045H11Rik,
Park7, Zbtb48, Nol9, Rer1, Morn1, Slc35e2, Atad3a, Atad3aos, Acap3, Pusl1, Ube2j2, Dmtf1, Phtf2, Tmem60, Gsap, Cdk5, Chpf2, Gm22656, Gm43611, Cenpa, Agbl5, ENSMUSG00000101678, Gtf3c2, Eif2b4, Snx17,
Gckr, Gm43850, Slbp, ENSMUSG00000106834, Nop14, Grk4, Trmt44, Wfs1, Ppargc1a, Anapc4, Smim20, Rbpj, Klf3, ENSMUSG00000097640, ENSMUSG00000106205, Ugdh, Rbm47, Slc30a9, Guf1, ENSMUSG00000107291, Atp10d, Tec, Fryl, Rasl11b, Fip1l1,
Tmem165, ENSMUSG00000106282, Utp3, Dck, Rassf6, Cxcl10, Mrpl1, Cops4, ENSMUSG00000087786, Gpat3, Arhgap24, Slc10a6, Gm26692, ENSMUSG00000105421, Ccdc18, Tmed5, Ankle2, ENSMUSG00000104970, Chek2, Hscb, ENSMUSG00000106191, Alkbh2, Ung, Acacb, Fam222a,
Git2, ENSMUSG00000086054, Triap1, Gatc, Cox6a1, ENSMUSG00000107288, Pebp1, Wsb2, Tbx3, Sdsl, Slc8b1, Ddx54, Rita1, Rpl6, Gm26205, Acad12, Fam216a, Gpn3, Kdm2b, A930024E05Rik, Cfap251, Mlxip, Gm15747, Zcchc8, Mphosph9,
Mtrfr, Gm37415, Ddx55, Gm42838, Ran, Chchd2l2, Asl, Castor2, Gm15627, Gtf2ird1, Gm42882, Eif4h, ENSMUSG00000072573, Mettl27, 9030607J07Rik, Cldn3, Mlxipl, Baz1b, Ywhag, Ssc4d, Fis1, Plod3, Znhit1, ENSMUSG00000029720, Fbxo24,
Lrch4, Ppp1r35, Zfp113, Cnpy4, Taf6, Tmem184a, Wipi2, Gm42504, Kdelr2, Gm20635, Eif2ak1, Arpc1a, Atp5mf, Gm8458, Usp12, ENSMUSG00000104845, Slc7a1, Katnal1, Uspl1, Mm2pr, Brca2, N4bp2l1, Gm43598, Asns, Smim30,
1110019D14Rik, Gm4876, Tnpo3, Smkr-ps, Ube2h, 1700095J07Rik, Akr1b7, Fmc1, 2010310C07Rik, Zfp862-ps, Malsu1, Hnrnpa2b1, Hoxa4, Prr15, 9130019P16Rik, Fkbp14, Ggct, Mindy4, Avl9, Nt5c3, Herc6, Fabp1, Immt, Gm44771, ENSMUSG00000108371,
Kcmf1, Gcfc2, Aup1, Htra2, ENSMUSG00000079511, Ccdc142, Mogs, Stambp, Nagk, Gm7542, Timcc, Snrpg, Pcbp1, Aak1, 2610306M01Rik, ENSMUSG00000060416, Chchd6, Uroc1, Klf15, Gm44117, Aldh1l1, ENSMUSG00000089781, Tmem43, Chchd4, Xpc,
Lsm3, Ccdc174, Gm44712, Nr2c2, Lrig1, Kbtbd8, ENSMUSG00000085413, Eogt, Gm44065, Uba3, Mitf, Shq1, Rad18, Ogg1, Gm15492, Camk1, Emc3, Fancd2, Mkrn2os, Tmcc1, Zfand4, Gm45083, Bms1, Erc1, Rad52,
ENSMUSG00000097831, Wnk1, Ccdc77, Kdm5a, Gm44124, Atp6v1e1, Gm44148, M6pr, Clstn3, C1rl, Phb2, Emg1, ENSMUSG00000055818, Tapbpl, Tigar, Parp11, Gabarapl1, ENSMUSG00000097675, Magohb, Gm44958, Smim10l1, ENSMUSG00000107728, Crebl2, Lockd, Ddx47,
H2aj, ENSMUSG00000105415, Wbp11, BC049715, Pde6h, Slco1a7, Etnk1, Gm43909, Ipo8, 2610017A05Rik, Sinhcaf, Myadm, Rdh13, Tmem86b, Rpl28, Ube2s, Zfp628, Zfp524, Fiz1, Gm44973, Zfp787, Gm45841, Gm36371, Zfp444, Zfp667,
Zfp78, Zfp418, Zfp110, Selenow, Gm45510, Slc1a5, Clptm1, Apoc1, Smg9, Zfp428, Irgq, Gm53033, Zfp574, Zfp526, Ccdc97, Rab4b, Map3k10, Zfp780b, Fbl, ENSMUSG00000109015, Timm50, Zfp36, Pak4, Spint2, Zfp790,
Zfp940, Gm26554, Zfp260, Psenen, U2af1l4, Gm49396, Kmt2b, Mir3569, Hamp, Usf2, Hpn, ENSMUSG00000093153, Cebpa, Gm45091, Rgs9bp, Zfp939, ENSMUSG00000046372, AI987944, Gm17102, Zfp976, Gm44816, Zfp175, Josd2, Ap2a1, Irf3,
Pih1d1, Aldh16a1, Trpm4, Ppfia3, Mtag2, Gm45619, ENSMUSG00000076036, ENSMUSG00000110357, Tsg101, Htatip2, Fancf, Mtmr10, Gm45212, Fan1, Nsmce3, Gm44794, Snrpa1, Lrrc28, Gm44686, Prc1, Unc45a, Furin, Pde8a, 3110040N11Rik, Gm45016,
Tlnrd1, Gm45222, Rab30, ENSMUSG00000074024, Alg8, Tsku, Emsy, Thap12, ENSMUSG00000086477, Dgat2, Slco2b1, Coa4, Anapc15, Pgap2, Nup98, Rrm1, Fhip1b, Gm45885, Olfml1, Tmem9b, 4930431P19Rik, Ctr9, Parva, Tead1, ENSMUSG00000085945,
Bmal1, Slc68a2, Cdr2, Cog7, Gm44987, Tnrc6a, Arhgap17, Lcmt1, Atxn2l, Sgf29, 2510046G10Rik, Ppp4c, Ino80e, Hirip3, Tmem219, Zfp771, Dctpp1, Gm44729, Zfp764l1, Prr14, Srcap, 1700008J07Rik, Orai3, Setd1a, Zfp668,
Gm21974, Vkorc1, Rusf1, Ate1, 2310057M21Rik, Acadsb, Ikzf5, Gm9358, Inpp5a, Urah, Pgghg, Irf7, Taldo1, Dusp8, ENSMUSG00000109958, Pnpla6, Rps23rg1, Map2k7, Gm49320, Ccl25, Elavl1, Shcbp1, Efnb2, ENSMUSG00000040467, Gm32540,
3930402G23Rik, Ankrd10, Mir7238, Proz, Slc9d1, Dcun1d2, ENSMUSG00000107742, Thsd1, Golga7, Gm45412, Lsm1, Bag4, Hgsnat, Thap1, Zfp703, Erlin2, Brf2, Mak16, Ubxn8, Gsr, Gtf2e2, ENSMUSG00000049476, Tnks, ENSMUSG00000054247, Tlr3,
Gm45542, Casp3, Primpol, Aga, Spcs3, Aadat, Zfp963, Sugp1, Mau2, Hapln4, Nr2c2ap, Rex1bd, Uba52, Rab3a, Mast3, Myo9b, Haus8, Ankle1, Dda1, Zfp709, Zfp617, Fam32a, Eps15l1, Gm45779, ENSMUSG00000110429,
Mcm5, Otud4, Asf1b, Gm10644, Prkaca, Yju2b, Rad23a, Rnaseh2a, Prdx2, Thsd8, ENSMUSG00000118643, Get3, Tnpo2, Man2b1, Dnaja2, Heatr3, ENSMUSG00000055968, Mir7071, Cyld, Gm45640, Rbl2, Aktip, Rpgrip1l, Fto, Irx3,
ENSMUSG00000046413, Nudt21, Ogfod1, Mt2, Gins3, ENSMUSG00000110661, Dync1li2, ENSMUSG00000110630, Nae1, Ca7, Phaf1, Tmem208, Fbxl9, Tsnaxip1, Ranbp10, Nutf2, ENSMUSG00000110586, Pskh1, Psmb10, Dus2, Ddx28, Slc7a6, Slc7a6os, Prmt7, Tango6,
Terf2, Mir7075, ENSMUSG00000102271, Ddx19b, ENSMUSG00000084808, Ldhd, Tmem170, Gabarapl2, Adat1, Mon1b, Maf, 1700030J22Rik, Cmip, Hsbp1, Usp10, ENSMUSG00000092329, 6430548M08Rik, ENSMUSG00000080549, Mir7687, Map1lc3b, Slc7a5, ENSMUSG00000074052, Banp, Gm27011, Rpl13,
ENSMUSG00000064450, 2310022B05Rik, Tmem123, Gm45494, Arhgap42, Mtmr2, Fam76b, Sesn3, Cwc15, Kdm4d, Zfp558, Zfp426, Fbxl12os, Gm48069, Fbxl12, Ubl5, Shfl, Icam5, Ldlr, ENSMUSG00000097155, Kank2, Tmem205, Swsap1, Zfp653, Gm16845,
Gm49318, Acp5, Zfp872, 1810064F22Rik, Zfp809, Bbs9, Gm25346, Acad8, Thyn1, Vps26b, Ncapd3, 4930517E14Rik, ENSMUSG00000111771, Chek1, Ccdc15, Siae, Spa17, Zfp202, Arhgef12, Hmbs, Mir7085, Bcl9l, Zbtb16, Zw10, ENSMUSG00000105991,
Ttc12, Tex12, Sdhd, Timm8b, 2310030G06Rik, Rdx, ENSMUSG00000099213, Nrg4, Tmem266, Imp3, Neil1, Ppcdc, Cyp1a1, Clk3, Uaca, 2300009A05Rik, Gm16759, Snapc5, Parp16, Ciao2a, Rora, Myo1e, Ccnb2, Aqp9, Cgnl1,
Ccpg1, Pierce2, Mapk6, 4933433G15Rik, ENSMUSG00000111580, ENSMUSG00000065037, C920006O11Rik, Eef1a1, Myo6, Cyb5r4, ENSMUSG00000111666, Plscr2, ENSMUSG00000102097, Cep70, Gm38327, Ppp2r3a, Atp2c1, Abhd14b, Abhd14a, Parp3, Rrp9, Cish, Gm17040, Rassf1, Tusc2,
Sema3b, Slc38a3, Rhoa, Tcta, Gpx1, Gm37401, Usp19, Wdr6, Arih2, Trex1, Ccdc51, Tma7, Smarcc1, Cmtm8, Dlec1, Exog, 4930516B21Rik, Gm24044, Higd1a, ENSMUSG00000111079, Cyp8b1, Gm47136, 1110059G10Rik, Kif15, Otud5,
Pqbp1, Timm17b, Wdr13, Rbm3, Rbm3os, Tbc1d25, Ebp, Rp2, Cdk16, Slc25a5, Mcts1, Aifm1, Mmgt1, Htatsf1, Emd, ENSMUSG00000015290, Slc10a3, Ikbkg, Zfx, Las1l, Yipf6, Pdzd11, Kif4, Tceal9, Tbc1d8b,
Gnl3l, Huwe1, Prdx4, Pdha1, Uty, Mrpl15, Lypla1, Gm37988, Rb1cc1, ENSMUSG00000090031, Sgk3, Cops5, Cspp1, Arfgef1, Gm37409, Tmem70, Gm20587, Efhc1, Gsta3, ENSMUSG00000101514, Zfp451, Gm37127, Fam168b, Kansl3, Cnnm3,
Gm42417, Ankrd39, Sema4c, Actr1b, ENSMUSG00000103159, Rnf149, ENSMUSG00000102471, Il1rl2, Gm26352, Slc40a1, Gm29670, Inpp1, Pgap1, Maip1, Tyw5, Sumo1, Raph1, ENSMUSG00000103215, Nrp2, Klf7, Mettl21a, Gm28982, Fzd5, Pikfyve, Idh1,
Kansl1l, Acadl, Bard1, ENSMUSG00000094655, Smarcal1, Rpl37a, Tns1, Aamp, Pnkd, Rnf25, Stk36, Glb1l, Stk16, Dnajb2, Epha4, Gm28386, Rhbdd1, Trip12, Fbxo36, Dis3l2, Eif4e2, Ngef, Neu2, Gm15375, Ugt1a7c

Transcription factor: Xbp1 (X-box binding protein 1)
